Cephalophorus natalensis: curated Gene Ontology annotations
Source: UniProt-GOA
Evidence codes: ISS sequence or structural similarity

respiratory chain complex IV assembly (biological process, GO:0008535)
- MT-CO3 (Cytochrome c oxidase subunit 3): involved in, ISS

cytochrome-c oxidase activity (molecular function, GO:0004129)
- MT-CO3: enables, ISS

mitochondrial inner membrane (cellular component, GO:0005743)
- MT-CYB (Cytochrome b): located in, ISS
- MT-CO3: located in, ISS

respiratory chain complex IV (cellular component, GO:0045277)
- MT-CO3: part of, ISS
